# glycerol-3-phosphate shuttle

Organism: Caenorhabditis elegans
Source: Gene Ontology annotations
Aspect: biological process
Evidence codes: IBA biological aspect of ancestor

The process of transferring reducing equivalents from NADH in the cytosol into the mitochondria via glycerol-3-phosphate. Cytosolic glycerol-3-phosphate dehydrogenase uses NADH to convert dihydroxyacetone phosphate (DHAP) to glycerol-3-phosphate (G3P) in the cytosol; G3P then diffuses into the mitochondria where mitochondrial glycerol-3-phosphate dehydrogenase uses FAD to convert G3P back to DHAP; the electrons on the reduced FADH2 are then available for use in the electron transport chain, and DHAP returns to the cytosol to complete the cycle.

Genes annotated directly (2):
- Y50E8A.6 (Glycerol-3-phosphate dehydrogenase): involved in, IBA
- gpdh-3 (putative glycerol-3-phosphate dehydrogenase, mitochondrial): involved in, IBA

Identifier: GO:0006127
Synonyms: glycerol phosphate shuttle; glycerophosphate shuttle
Parent terms: is a NAD+ metabolic process
